Organism: Homo sapiens
Source: miEAA, NPInter mature

microRNAs (6):
hsa-miR-185-3p, hsa-miR-1908-5p, hsa-miR-3175, hsa-miR-4306, hsa-miR-762, hsa-miR-766-3p

microRNA set: ARHGAP4
